# metastasis

Organism: Homo sapiens
Source: Harmonizome dataset GeneRIF Biological Term Annotations
Set type: biological term
Association: gene-biological term associations from literature-supported statements describing functions of genes
Measurement: association by literature curation

Genes (1682):
AAMP ABCA2 ABCB1 ABCC5 ABCG2 ABI1 ABI2 ABL1 ABL2 ACE ACE2 ACKR2 ACKR3 ACOT8 ACP5 ACSS2 ACTA2 ACTB ACTN4 ACTR2 ACTR3 ACVR1C ADAM10 ADAM12 ADAM15
ADAM17 ADAM28 ADAM8 ADAM9 ADAMTS1 ADAMTS13 ADAMTS18 ADGRE5 ADGRF5 ADGRG1 ADGRL3 ADM ADORA2B ADRB2 AFP AGER AGO2 AGO4 AGR2 AGR3 AGT AHR AJUBA AKAP12 AKR1C3
AKT1 AKT2 AKT3 ALCAM ALDH1A1 ALDH1A3 ALDH3A1 ALDH7A1 ALDOA ALK ALOX15 ALPP ALYREF AMBP AMFR ANGPT1 ANGPT2 ANGPTL2 ANGPTL4 ANGPTL6 ANOS1 ANTXR1 ANXA1 ANXA2 ANXA2R
ANXA3 ANXA4 ANXA7 APAF1 APC APEX1 API5 APMAP APOBEC3G APOM AQP3 AQP5 AR ARF6 ARG1 ARHGAP35 ARHGDIA ARHGDIB ARHGEF1 ARHGEF2 ARHGEF39 ARID4A ARL6IP5 ARNT ARRB1
ASAP1 ASS1 ATAD2 ATF3 ATG10 ATM ATP11A ATP2A3 ATP5IF1 ATP6V1C1 AURKA AURKB AXL B2M B3GAT1 B3GNT8 B4GALT1 B4GALT3 BAD BAG1 BAG3 BAIAP2 BAK1 BAP1 BAX
BAZ2A BBC3 BCAM BCAR1 BCAR4 BCAT1 BCL2 BCL2L1 BCL2L2 BCL9 BDKRB2 BDNF BECN1 BGN BIN1 BIRC2 BIRC3 BIRC5 BIRC7 BLACAT1 BMAL1 BMI1 BMP1 BMP2 BMP4
BMP5 BMP6 BMP7 BNIP3 BRAF BRCA1 BRCA2 BRD7 BRMS1 BRS3 BSG BST2 BTG1 C1QA C1QBP CA1 CA2 CA9 CACUL1 CACYBP CADM1 CALCA CALR CAMP CANX
CAP1 CAPG CAPNS1 CASP10 CASP3 CASP8 CASP9 CASS4 CAV1 CBL CBR3 CBR3-AS1 CBX7 CCDC88A CCL1 CCL14 CCL18 CCL19 CCL2 CCL21 CCL22 CCL3 CCL5 CCL7 CCN1
CCN2 CCN4 CCN5 CCNA2 CCNB1 CCNB2 CCND1 CCND2 CCNG1 CCNG2 CCR1 CCR4 CCR5 CCR6 CCR7 CCR9 CD14 CD151 CD164 CD200 CD22 CD24 CD274 CD276 CD34
CD4 CD44 CD55 CD63 CD74 CD81 CD82 CD9 CDC42 CDC73 CDCP1 CDH1 CDH11 CDH12 CDH13 CDH17 CDH2 CDH3 CDK1 CDK4 CDK5RAP3 CDKN1A CDKN1B CDKN2A CDX2
CEACAM1 CEACAM5 CEBPB CEMIP CENPW CERS2 CETN1 CFL1 CHAF1B CHD1L CHEK1 CHEK2 CHFR CHGA CHI3L1 CHRM3 CHRNA4 CHRNA7 CHUK CIP2A CITED1 CITED2 CLCA2 CLDN1 CLDN11
CLDN16 CLDN18 CLDN3 CLDN4 CLDN5 CLDN7 CLEC1B CLEC4G CLIC1 CLOCK CLU CNBP CNDP1 CNR1 CNTN1 COL18A1 COL1A1 COL4A6 COP1 COPS3 CORO1C CPE CPNE3 CR1 CREB1
CREB3 CREB5 CREM CRIPTO CRK CRKL CRMP1 CRNN CRP CRTC2 CRYAB CSE1L CSF1 CSNK1A1 CSNK2A1 CSNK2B CSPG4 CST3 CST6 CSTA CT45A1 CTAG1B CTHRC1 CTLA4 CTNNA1
CTNNA3 CTNNAL1 CTNNB1 CTNND1 CTSB CTSD CTSH CTSK CTSL CTSZ CTTN CUL1 CX3CR1 CXADR CXCL1 CXCL10 CXCL12 CXCL14 CXCL2 CXCL3 CXCL6 CXCL8 CXCR2 CXCR3 CXCR4
CXCR5 CXCR6 CXXC4 CYLD CYP19A1 CYP1A1 CYP2J2 DAB2 DAB2IP DACH1 DAG1 DAPK1 DDA1 DDB2 DDIT3 DDR1 DDR2 DEFB103B DEK DIAPH1 DICER1 DIRAS1 DIXDC1 DKK1 DKK3
DKK4 DLC1 DLEC1 DLK1 DLL4 DLX4 DNAJA3 DNAJB4 DNAJB6 DNM2 DNMT3B DOCK1 DOCK4 DPEP1 DPP4 DPPA2 DPYD DPYSL3 DRG1 DSC3 DSG3 DUSP1 DUSP6 E2F1 E2F3
EBAG9 ECE1 ECE2 ECM1 EDN1 EDNRA EDNRB EFEMP1 EFNB1 EFNB2 EGF EGFL7 EGFR EGR1 EGR3 EIF1AX EIF4E EIF4EBP1 EIF5A2 EIF6 ELAVL1 ELF1 ELF5 ELMO1 EMP1
EMP3 EMSY ENAH ENG ENO1 ENO2 ENPP1 ENPP2 EP300 EPAS1 EPB41L3 EPCAM EPHA1 EPHA10 EPHA2 EPHA4 EPHA7 EPHB1 EPHB2 EPHB3 EPHB4 EPO EPOR EPS8 EPSTI1
ERAP1 ERAS ERBB2 ERBB3 ERBB4 ERCC1 EREG ERG ESAM ESM1 ESR1 ESR2 ESRP1 ETS1 ETS2 ETV4 EVL EYA2 EZH2 EZR F11R F2 F2R F2RL1 F3
F7 FABP1 FABP3 FABP5 FADD FAIM2 FAM3B FANCD2 FAP FAS FASLG FASN FBLN5 FBN2 FBXO11 FBXW7 FDFT1 FER FERMT1 FERMT2 FERMT3 FGF19 FGF2 FGF8 FGFBP1
FGFR1 FGFR2 FGFR4 FGL2 FHIT FHL2 FILIP1 FLNA FLOT2 FLT1 FLT4 FMNL2 FN1 FNDC3B FOS FOSB FOSL1 FOXC1 FOXC2 FOXD3 FOXF2 FOXJ2 FOXL1 FOXM1 FOXO1
FOXO3 FOXO4 FOXP3 FOXQ1 FRAT1 FSCN1 FSCN2 FST FSTL1 FUBP1 FURIN FUS FUT2 FXR1 FXYD3 FXYD5 FYN FZD2 G3BP1 G3BP2 GAB2 GADD45A GAL3ST2 GALNT3 GAS1
GAS6 GATA3 GATA4 GATA6 GBP2 GCNT1 GCNT2 GDF2 GDNF GEMIN2 GGCT GHITM GHR GIT1 GJA1 GJB1 GJB2 GKN2 GLI1 GLI2 GLI3 GLRX3 GMNN GNA12 GNA13
GNAI1 GNB3 GNPTG GNRH2 GOLPH3 GPAT3 GPC3 GPC5 GPER1 GPI GPNMB GPR4 GPR68 GPR87 GPX3 GRB2 GRB7 GRINA GRN GSK3B GSTM1 GSTM3 GSTP1 GSTT1 GUSB
GZMB H19 H2AX H3-4 HAMP HAS1 HAX1 HBEGF HDAC1 HDAC10 HDAC2 HDGF HEY1 HGF HIC1 HIF1A HK2 HLA-E HLA-G HMGA1 HMGA2 HMGB1 HMMR HMOX1 HNF4A
HNRNPA1 HNRNPAB HNRNPK HNRNPM HOMER1 HOPX HOTAIR HOXA1 HOXA9 HOXB13 HOXB7 HOXB9 HOXC8 HOXD9 HP HPN HPSE HPSE2 HRAS HRG HSF1 HSP90AA1 HSP90AA2P HSP90AB1 HSP90B1
HSPA4 HSPA5 HSPA9 HSPB1 HSPB2 HSPD1 HTATIP2 HTRA1 HTRA2 HTRA3 HTT HVCN1 HYAL1 HYAL3 IBSP ICAM1 ID1 ID2 ID3 IDH1 IDO1 IFIT2 IFNAR2 IFNG IGF1
IGF1R IGF2BP3 IGFBP2 IGFBP3 IGFBP4 IGFBP5 IGSF8 IHH IKBKE IL11 IL12A IL13RA2 IL17A IL17RA IL18 IL19 IL1A IL1B IL2 IL22 IL23A IL24 IL2RG IL32 IL33R
IL4 IL4R IL6 IL7 IL7R ILK IMP3 ING1 ING4 INHBC INPPL1 INS IQSEC1 IRS1 IRS2 IRX1 ISG15 ITGA2 ITGA3 ITGA4 ITGA5 ITGA6 ITGAM ITGAV ITGB1
ITGB2 ITGB3 ITGB4 ITGB6 ITGB8 ITIH1 ITIH3 JAG1 JAG2 JAK1 JAM3 JDP2 JUN JUP KARS1 KAT5 KATNA1 KCNH1 KCNMA1 KCNN4 KDM1A KDM3A KDM4B KDM4C KDR
KHDRBS1 KIF14 KIF2C KISS1 KISS1R KIT KL KLF17 KLF4 KLF5 KLF6 KLF8 KLK13 KLK3 KLK4 KLK6 KLK7 KLK8 KMT5A KNG1 KRAS KRT17 KRT18 KRT19 KRT20
KRT34 KRT5 KRT6A KRT7 KRT75 KRT8 L1CAM LAMA5 LAMB3 LAMC2 LAMP3 LAMTOR1 LAPTM4B LARGE1 LASP1 LATS2 LCN2 LCP1 LDHA LEF1 LEP LEPQTL1 LEPR LGALS1 LGALS2
LGALS3 LGALS3BP LGALS9 LGI1 LGR4 LGR5 LHCGR LIF LIFR LIMA1 LIMK1 LIMK2 LIMS1 LIN28A LIN28B LINC-ROR LINC00312 LLGL1 LLGL2 LMCD1 LOX LOXL2 LOXL4 LPAR1 LPAR2
LRP5 LRP6 LRRC26 LRRFIP1 LTB4R2 LTBP1 LYNX1 LYPD3 LYVE1 LZTS1 MACC1 MACROD1 MAEL MAGEA3 MAGEC1 MAGEC2 MAGED1 MAL MALAT1 MAML1 MAOA MAP1LC3A MAP1LC3B MAP2K4 MAP2K7
MAP3K1 MAP3K11 MAP3K7 MAPK1 MAPK12 MAPK13 MAPK14 MAPK3 MAPK7 MAPK8 MAPKAP1 MARCKS MARK2 MASP2 MBD1 MBD2 MCAM MCF2 MCL1 MCTS1 MDK MDM2 MED19 MED23 MET
METAP2 MFAP3L MGAT5 MGMT MIA MIA3 MICA MIF MIG7 MIR100 MIR103A1 MIR103A2 MIR103B1 MIR103B2 MIR106B MIR107 MIR10A MIR10B MIR122 MIR1236 MIR124-1 MIR124-3 MIR125A MIR126 MIR130A
MIR130B MIR133B MIR134 MIR135A1 MIR137 MIR138-1 MIR138-2 MIR139 MIR140 MIR141 MIR143 MIR145 MIR146A MIR146B MIR148A MIR149 MIR150 MIR151A MIR153-1 MIR153-2 MIR155 MIR17 MIR181A1 MIR181A2 MIR182
MIR183 MIR185 MIR190A MIR191 MIR193B MIR195 MIR196A1 MIR199A1 MIR199B MIR19A MIR200A MIR200B MIR200C MIR203A MIR204 MIR205 MIR206 MIR20A MIR20B MIR21 MIR210 MIR212 MIR214 MIR218-1 MIR218-2
MIR219A2 MIR22 MIR221 MIR223 MIR224 MIR23A MIR23B MIR24-1 MIR26A1 MIR27A MIR2861 MIR29A MIR29B1 MIR29C MIR300 MIR301A MIR302A MIR30A MIR30B MIR31 MIR320A MIR320B1 MIR328 MIR335 MIR340
MIR342 MIR34A MIR34B MIR362 MIR363 MIR372 MIR373 MIR375 MIR376A1 MIR376C MIR378A MIR382 MIR409 MIR424 MIR425 MIR429 MIR451A MIR491 MIR493 MIR497 MIR503 MIR506 MIR518B MIR520C MIR622
MIR625 MIR639 MIR675 MIR7-1 MIR885 MIR888 MIR9-1 MIR93 MIR98 MIR99A MIRLET7A1 MIRLET7C MIRLET7G MIRLET7I MITF MKI67 MLANA MLF2 MLH1 MME MMP1 MMP10 MMP11 MMP12 MMP13
MMP14 MMP15 MMP16 MMP17 MMP2 MMP21 MMP26 MMP28 MMP3 MMP7 MMP8 MMP9 MOB1A MPL MPP3 MPZL1 MRC2 MRPL44 MSH2 MSI1 MSLN MSN MSR1 MSRA MST1
MST1R MT-CO2 MTA1 MTA2 MTA3 MTDH MTOR MTSS1 MUC1 MUC13 MUC16 MUC2 MUC4 MUC5AC MUC6 MX1 MYB MYC MYCN MYD88 MYO5A MZF1 NAA10 NANOG NAT1
NBN NCOA3 NCOA4 NCOR2 NDC80 NDRG1 NDRG2 NDUFA13 NEDD4L NEDD9 NES NET1 NEU1 NEWENTRY NF2 NFATC1 NFATC2 NFE2L2 NFKB1 NGF NKX2-1 NKX3-1 NLRP3 NME1 NME1-NME2
NME2 NME3 NME9 NMU NOB1 NOD2 NOG NOL3 NOS2 NOS3 NOTCH1 NOTCH3 NPEPPS NR1H4 NR2C2 NR4A1 NR4A2 NRAS NRG1 NRP2 NT5E NTN1 NTRK1 NTRK2 NTRK3
NUAK1 NUCB2 NUCKS1 NUPR1 OCIAD1 OCLN ODC1 OGA OGT OPCML OPRM1 ORAI1 OSM P4HA2 PAGR1 PAK1 PAK4 PAK5 PALLD PARK7 PARP1 PARVA PARVB PAX2 PAX3
PAX5 PAX7 PAX8 PCDH10 PCMT1 PCNA PCSK9 PDCD4 PDGFB PDGFRA PDGFRB PDIA3 PDLIM7 PDPN PEBP1 PEBP4 PECAM1 PELP1 PER1 PFN1 PGF PGK1 PGR PHB1 PIAS1
PIEZO1 PIGR PIK3CA PIK3CG PIK3R1 PIK3R2 PIN1 PIP PIP4K2A PITPNM3 PITX2 PIWIL1 PIWIL2 PIWIL4 PKD1 PKM PKP3 PLA2G2A PLAU PLAUR PLCE1 PLD1 PLD2 PLEC PLG
PLK1 PLOD2 PLPP5 PLS3 PLXDC1 PLXND1 PMEL PML PODXL POMC POPDC1 POSTN POU5F1 PPA1 PPARD PPARG PPARGC1A PPIA PPIAL4E PPP1R13L PPP1R3A PPP1R9B PPP2CA PPP3CA PPT1
PRAF2 PRDM2 PRDX1 PRDX2 PRDX4 PRDX6 PREP PREX1 PREX2 PRKCA PRKCG PRKCI PRKCZ PRKDC PRL PRMT7 PRNP PROC PROM1 PROX1 PRRX1 PRSS3 PRSS8 PSCA PSMA7
PSMD10 PSME2 PTAFR PTCH1 PTEN PTGER1 PTGER3 PTGES PTGIS PTGS1 PTGS2 PTH1R PTHLH PTK2 PTK2B PTK6 PTK7 PTP4A1 PTP4A2 PTP4A3 PTPN1 PTPN11 PTPN13 PTPN2 PTPN3
PTPRD PTPRR PTTG1 PXN RAB25 RAB27B RAB40B RAB5A RABEP1 RABGEF1 RAC1 RAC2 RAC3 RACK1 RAD21 RAD51 RADIL RAF1 RAG2 RALA RALB RALBP1 RALGAPA2 RALGDS RAN
RAP1A RAP1B RAPGEF3 RARB RARG RASA1 RASAL2 RASSF1 RASSF10 RASSF2 RB1 RBBP8 RBM5 RBP2 RCN1 RDX RECK REG4 RELA RERG RET RETN RETNLB RETREG2 RGS16
RGS2 RGS5 RHOA RHOB RHOC RICTOR RLN1 RLN2 RNASE1 RNF111 RNF144A RNH1 ROBO1 ROCK1 ROCK2 ROR1 RPL39 RPS6KA3 RPS6KB1 RPSA RRAS2 RRM1 RRP1B RSF1 RTRAF
RUNX2 RUNX3 RXRA S100A10 S100A11 S100A14 S100A2 S100A4 S100A6 S100A7 S100A8 S100A9 S100B S1PR1 SAA1 SAA3P SALL4 SAMD9 SATB1 SCARA3 SCARB2 SCGB2A1 SCGB2A2 SCGB3A1 SCGN
SCN1B SDC1 SDC2 SDC4 SDCBP SDHB SDR9C7 SELE SELP SELPLG SEMA3E SEMA3F SEMA4C SEMA4D SEMA5A SEMA6B SENP1 SERBP1 SERPINB3 SERPINB4 SERPINB5 SERPIND1 SERPINE1 SERPINE2 SERPINF1
SETDB1 SFN SFRP1 SFTPA1 SH2B1 SHC1 SHH SIK1 SIRT1 SIX1 SKIL SKP2 SLC16A4 SLC1A5 SLC2A1 SLC2A3 SLC39A4 SLC39A6 SLC3A2 SLC9A1 SLIT2 SLPI SMAD2 SMAD3 SMAD4
SMAD6 SMAD7 SMARCA4 SMARCB1 SMARCC1 SMARCE1 SMO SMPD3 SMYD3 SNAI1 SNAI2 SNCG SND1 SOCS1 SOCS3 SOD2 SOX2 SOX4 SOX9 SP1 SPAG9 SPARC SPDEF SPHK1 SPINK1
SPINT1 SPINT2 SPN SPOCK1 SPON2 SPP1 SPRR2B SRC SRGN SRXN1 SSR4 SSTR2 SSTR4 SSX2IP ST14 ST3GAL1 ST6GAL1 ST6GALNAC2 ST8SIA1 STAT1 STAT3 STAT5B STC1 STC2 STIM1
STK11 STMN1 STOML2 STUB1 STX2 SUV39H1 SUZ12 SYK SYNPO2 SYTL2 TAC1 TACC3 TACR1 TACSTD2 TAGLN TAP1 TBK1 TBL1XR1 TBX2 TBX21 TBX3 TBXAS1 TBXT TCF12 TCF3
TCF7L2 TEK TERC TERT TES TFAP4 TFCP2 TFF1 TFF2 TFF3 TFPI2 TG TGFA TGFB1 TGFB2 TGFBI TGFBR1 TGFBR2 TGFBR3 TGM2 THBS1 THBS2 THRB THY1 TIAM1
TIMP1 TIMP2 TIMP3 TIPE2 TJP1 TLR2 TLR4 TLR9 TM4SF1 TM4SF5 TMBIM1 TMBIM4 TMBIM6 TMEM207 TMEM8B TMEM97 TMPRSS2 TMPRSS4 TMSB15A TMSB4X TNC TNF TNFAIP2 TNFAIP3 TNFAIP8
TNFRSF10A TNFRSF10B TNFRSF11A TNFRSF11B TNFRSF12A TNFRSF1A TNFRSF1B TNFRSF25 TNFRSF4 TNFRSF6B TNFSF11 TNFSF12 TNFSF13 TNK2 TNS1 TNS2 TNS3 TNS4 TOP2A TP53 TP63 TPD52 TPM1 TPM2 TPM3
TPP1 TPST1 TPX2 TRAF6 TRAP1 TRIM25 TRIM28 TRIM29 TRIM32 TRIM33 TRIT1 TRPC1 TRPM7 TRPV6 TSC2 TSG101 TSPAN12 TSPAN2 TSPAN7 TSPAN8 TTC36 TTC9 TTF1 TUBB4B TUSC3
TWIST1 TWIST2 TXN TXNIP TYK2 TYMP TYMS TYR UBD UBE2C UBE2I UCA1 UCHL1 UCP2 UGCG UMPS UNC45A UNC5B UPF1 UPP1 USP14 USP22 USP28 VANGL1 VASH1
VASP VAV2 VAV3 VCAM1 VCAN VCP VDR VEGFA VEGFB VEGFC VEGFD VIM VLDLR VMP1 VSNL1 VWCE WASF1 WASF2 WASF3 WASL WIF1 WLS WNT1 WNT11 WNT2B
WNT3A WNT5A WNT7B WRAP53 WT1 WWOX WWP1 WWTR1 XAGE1B XIAP XRCC1 XRCC5 YAP1 YBX1 YES1 YWHAE YWHAG YWHAZ YY1 ZBTB16 ZBTB20 ZBTB33 ZDHHC2 ZEB1 ZEB2
ZFHX3 ZFP36 ZHX2 ZNF148 ZNF217 ZNF350 ZNF592
